TBA (M137)
Homo sapiens, Blood transcription modules (Li and others, 2014)

Genes (16):
- ACBD3 (acyl-CoA binding domain containing 3)
- AGL (amylo-alpha-1,6-glucosidase and 4-alpha-glucanotransferase)
- ATF2 (activating transcription factor 2)
- PANK3 (pantothenate kinase 3)
- PHTF2 (putative homeodomain transcription factor 2)
- PIKFYVE (phosphoinositide kinase, FYVE-type zinc finger containing)
- PLEKHF2 (pleckstrin homology and FYVE domain containing 2)
- RNF6 (ring finger protein 6)
- ROCK1 (Rho associated coiled-coil containing protein kinase 1)
- SMARCA5 (SNF2 related chromatin remodeling ATPase 5)
- SREK1 (splicing regulatory glutamic acid and lysine rich protein 1)
- TCERG1 (transcription elongation regulator 1)
- TLK1 (tousled like kinase 1)
- TSNAX (translin associated factor X)
- USP1 (ubiquitin specific peptidase 1)
- ZMYM2 (zinc finger MYM-type containing 2)
